Relations of Homo sapiens CSNK1D in MSigDB transcription factor motif sets, through Pathway Commons

CSNK1D has its expression controlled by SP1.